Organism: Drosophila melanogaster
Source: Gene Ontology annotations
Aspect: molecular function
Evidence codes: ISS sequence or structural similarity

Genes annotated directly (1):
- CG14015 (uncharacterized protein): enables, ISS

GO term: glycoprotein endo-alpha-1,2-mannosidase activity
Catalysis of the hydrolysis of the terminal alpha-glucosyl-(1,3)-mannosyl unit from Glc-Man(9)-(GlcNAc)(2) oligosaccharide component of the glycoprotein produced in the Golgi membrane.
Identifier: GO:0004569
Parent terms: is a alpha-mannosidase activity
